Stevens-Johnson syndrome
Homo sapiens, Rat Genome Database disease ontology annotations

A skin disease that is characterized by ulceration of less than 10 percent of the surface area of the body. The disease is often precipitated by the use of medications, such as antibiotics or antiepileptics, or onset of infection.

Identifier: DOID:0050426
Synonyms: drug-induced Stevens-Johnson syndrome; Lyell's Syndrome; Lyell's Syndromes; Lyell Syndrome; Mycoplasma Induced Stevens Johnson Syndrome; Nonstaphylococcal Scalded Skin Syndrome
Parent terms: is a erythema multiforme; is a syndrome; is a Drug Eruptions; is a stomatitis
Evidence codes: EXP inferred from experiment; IAGP association of genotype and phenotype; IEP expression pattern; ISS sequence or structural similarity

Genes annotated directly (47):
- ALB (albumin): EXP from CTD PMID:12239465
- APCS (amyloid P component, serum): EXP from CTD PMID:34142820
- C1QA (complement C1q A chain): EXP from CTD PMID:34142820
- C1QC (complement C1q C chain): EXP from CTD PMID:34142820
- CAV1 (caveolin 1): EXP from CTD PMID:25811541
- CELF2 (CUGBP Elav-like family member 2): EXP from CTD PMID:25811541
- CFHR1 (complement factor H related 1): EXP from CTD PMID:34142820
- CFP (complement factor properdin): EXP from CTD PMID:34142820
- CLU (clusterin): IEP PMID:12036968
- COPS5 (COP9 signalosome subunit 5): EXP from CTD PMID:25811541
- CRP (C-reactive protein): EXP from CTD PMID:34142820
- CSF3 (colony stimulating factor 3): EXP from CTD PMID:11321886
- CTNNB1 (catenin beta 1): EXP from CTD PMID:25811541
- CUL1 (cullin 1): EXP from CTD PMID:25811541
- CUL4A (cullin 4A): EXP from CTD PMID:25811541
- DERL1 (derlin 1): EXP from CTD PMID:25811541
- ELMO1 (engulfment and cell motility 1): EXP from CTD PMID:25811541
- EP300 (EP300 lysine acetyltransferase): EXP from CTD PMID:25811541
- FBXO6 (F-box protein 6): EXP from CTD PMID:25811541
- GSTM1 (glutathione S-transferase mu 1): IAGP PMID:28689274
- HLA-A (major histocompatibility complex, class I, A): EXP from CTD; IAGP from ClinVar; IAGP from ClinVar PMID:25741868 | susceptibility, IAGP from OMIM
- HLA-B (major histocompatibility complex, class I, B): EXP from CTD PMID:15057820; IAGP PMID:19018717 | susceptibility, IAGP from OMIM; IAGP PMID:23692434
- HLA-C (major histocompatibility complex, class I, C): EXP from CTD PMID:19629158
- HLA-DQB1 (major histocompatibility complex, class II, DQ beta 1): susceptibility, IAGP PMID:8841298
- IFNA2 (interferon alpha 2): EXP from CTD PMID:25811541
- IFNG (interferon gamma): EXP from CTD PMID:25811541
- LBP (lipopolysaccharide binding protein): EXP from CTD PMID:34142820
- LRG1 (leucine rich alpha-2-glycoprotein 1): EXP from CTD PMID:34142820
- MIF (macrophage migration inhibitory factor): EXP from CTD PMID:9372356
- MIR18A (microRNA 18a): EXP from CTD PMID:34142820
- NEDD4 (NEDD4 E3 ubiquitin protein ligase): EXP from CTD PMID:25811541
- NFKBIZ (NFKB inhibitor zeta): ISS from MouseDO
- NOS2 (nitric oxide synthase 2): EXP from CTD PMID:10620138
- NUCB1 (nucleobindin 1): EXP from CTD PMID:25811541
- ORM1 (orosomucoid 1): EXP from CTD PMID:34142820
- ORM2 (orosomucoid 2): EXP from CTD PMID:34142820
- PARP1 (poly(ADP-ribose) polymerase 1): EXP from CTD PMID:25811541
- PML (PML nuclear body scaffold): EXP from CTD PMID:25811541
- PROS1 (protein S): EXP from CTD PMID:34142820
- PSMC5 (proteasome 26S subunit, ATPase 5): EXP from CTD PMID:25811541
- PTGER3 (prostaglandin E receptor 3): EXP from CTD PMID:21966456
- PTGIS (prostaglandin I2 synthase): EXP from CTD PMID:25811541
- RB1 (RB transcriptional corepressor 1): EXP from CTD PMID:25811541
- RBX1 (ring-box 1): EXP from CTD PMID:25811541
- TNF (tumor necrosis factor): IEP PMID:9852250
- VCP (valosin containing protein): EXP from CTD PMID:25811541
- VWF (von Willebrand factor): EXP from CTD PMID:34142820
